# ICD10:L4

Organism: Homo sapiens
Source: DISEASES (Jensen lab), knowledge channel; confidence from 1 to 5

Genes annotated directly: confidence 5, MedlinePlus (8):
- CARD14 (caspase recruitment domain family member 14)
- HLA-B (major histocompatibility complex, class I, B)
- HLA-C (major histocompatibility complex, class I, C)
- HLA-DRB1 (major histocompatibility complex, class II, DR beta 1)
- IL12B (interleukin 12B)
- IL13 (interleukin 13)
- IL23R (interleukin 23 receptor)
- TRAF3IP2 (TRAF3 interacting protein 2)
